GO term: template-free RNA nucleotidyltransferase activity
Species: Sus scrofa
Database: Gene Ontology annotations
Description: Catalysis of the reaction: nucleoside triphosphate + RNA(n) = diphosphate + RNA(n+1); the addition of a terminal nucleotide to an RNA molecule in the absence of a nucleic acid template.
Identifier: GO:0098680
Parent terms: is a nucleotidyltransferase activity; is a catalytic activity, acting on RNA
Aspect: molecular function
Evidence codes: IEA electronic annotation

Genes annotated directly (1):
- TERT (telomerase reverse transcriptase): enables, IEA
